# L-Methionine

Organism: Homo sapiens
Source: Harmonizome dataset DrugBank Drug Targets
Set type: drug
Association: protein-drug associations by manual literature curation
Measurement: association by literature curation

The L-enantiomer of methionine. (Chemical Entities of Biological Interest Ontology, CHEBI_16643)

Genes (16):
METAP2, MARS2, MAT2B, MTRR, SLC16A10, MARS1, MSRB1, MSRB2, BHMT2, BHMT, MTHFR, GLUL, MAT1A, MSRA, MTR, MAT2A

Link: http://www.drugbank.ca/drugs/DB00134
